Organism: Escherichia coli K-12
Source: Gene Ontology annotations
Aspect: molecular function
Evidence codes: IBA biological aspect of ancestor; IDA direct assay

Genes annotated directly (1):
- cadB: enables, IDA PMID:14982633; IBA

GO term: lysine:cadaverine antiporter activity
Catalysis of the reaction: lysine(out) + cadaverine(in) = lysine(in) + cadaverine(out).
Identifier: GO:0043872
Synonyms: cadaverine:lysine antiporter activity; lysine-cadaverine antiporter activity; lysine/cadaverine antiporter activity
Parent terms: is a amino acid transmembrane transporter activity; is a antiporter activity; is a carboxylic acid transmembrane transporter activity
